Gene list: GOBP_POSITIVE_REGULATION_OF_CELL_KILLING
Species: Homo sapiens
Database: MSigDB 2026.2.Hs, GO biological process
Description: positive regulation of cell killing
Exact source: GO:0031343

Members (58):
- AP1G1 (adaptor related protein complex 1 subunit gamma 1)
- AZGP1 (alpha-2-glycoprotein 1, zinc-binding)
- CADM1 (cell adhesion molecule 1)
- CD160 (CD160 molecule)
- CD1A (CD1a molecule)
- CD1B (CD1b molecule)
- CD1C (CD1c molecule)
- CD1D (CD1d molecule)
- CD1E (CD1e molecule)
- CD226 (CD226 molecule)
- CRTAM (cytotoxic and regulatory T cell molecule)
- CYRIB (CYFIP related Rac1 interactor B)
- FADD (Fas associated via death domain)
- HLA-A (major histocompatibility complex, class I, A)
- HLA-B (major histocompatibility complex, class I, B)
- HLA-C (major histocompatibility complex, class I, C)
- HLA-DRA (major histocompatibility complex, class II, DR alpha)
- HLA-DRB1 (major histocompatibility complex, class II, DR beta 1)
- HLA-E (major histocompatibility complex, class I, E)
- HLA-F (major histocompatibility complex, class I, F)
- HLA-G (major histocompatibility complex, class I, G)
- HLA-H (major histocompatibility complex, class I, H (pseudogene))
- IL12A (interleukin 12A)
- IL12B (interleukin 12B)
- IL12RB1 (interleukin 12 receptor subunit beta 1)
- IL21 (interleukin 21)
- IL23A (interleukin 23 subunit alpha)
- IL23R (interleukin 23 receptor)
- ITGAM (integrin subunit alpha M)
- KLRC1 (killer cell lectin like receptor C1)
- KLRC2 (killer cell lectin like receptor C2)
- KLRC3 (killer cell lectin like receptor C3)
- KLRC4 (killer cell lectin like receptor C4)
- KLRC4-KLRK1 (KLRC4-KLRK1 readthrough)
- KLRD1 (killer cell lectin like receptor D1)
- KLRK1 (killer cell lectin like receptor K1)
- LAMP1 (lysosome associated membrane protein 1)
- MAPK8 (mitogen-activated protein kinase 8)
- MR1 (major histocompatibility complex, class I-related)
- NCR3 (natural cytotoxicity triggering receptor 3)
- NECTIN2 (nectin cell adhesion molecule 2)
- NOS2 (nitric oxide synthase 2)
- PIK3C3 (phosphatidylinositol 3-kinase catalytic subunit type 3)
- PVR (PVR cell adhesion molecule)
- RAET1E (retinoic acid early transcript 1E)
- RAET1G (retinoic acid early transcript 1G)
- RAET1L (retinoic acid early transcript 1L)
- RASGRP1 (RAS guanyl releasing protein 1)
- SLAMF6 (SLAM family member 6)
- SLC22A13 (solute carrier family 22 member 13)
- SPI1 (Spi-1 proto-oncogene)
- STAP1 (signal transducing adaptor family member 1)
- STX7 (syntaxin 7)
- TYROBP (transmembrane immune signaling adaptor TYROBP)
- ULBP1 (UL16 binding protein 1)
- ULBP2 (UL16 binding protein 2)
- ULBP3 (UL16 binding protein 3)
- XCL1 (X-C motif chemokine ligand 1)
